# TMEM183A

Organism: Homo sapiens
Source: miEAA, miRTarBase mature

microRNAs (2):
hsa-miR-186-5p hsa-miR-221-3p
